Organism: Homo sapiens
Source: GenCC gene-disease validity submissions

Genes (1):
- GRK1 (G protein-coupled receptor kinase 1): strong (autosomal recessive, Labcorp Genetics (formerly Invitae)) PMID:9020843 PMID:17765441; definitive (autosomal recessive, G2P) PMID:9020843 PMID:17070587; strong (autosomal recessive, PanelApp Australia) PMID:17070587 PMID:33252155

Disease: Oguchi disease-2
Identifier: MONDO:0013259
